# positive regulation of RIG-I signaling pathway

Organism: Homo sapiens
Source: miEAA, miRPathDB GO Biological process mature

microRNAs (2):
hsa-miR-1-3p hsa-miR-3675-5p
